response to immune response of other organism involved in symbiotic interaction
Homo sapiens, Harmonizome dataset GO Biological Process Annotations

Any process that results in a change in state or activity of a cell or an organism (in terms of movement, secretion, enzyme production, gene expression, etc.) as a result of detecting the immune response of a second organism, where the two organisms are in a symbiotic interaction. (Gene Ontology, GO_0052564)

Link: http://amigo.geneontology.org/amigo/term/GO:0052564
Set type: biological process
Association: gene-biological process associations from curated gene annotations
Measurement: association by literature curation

Genes (7):
LTF, EIF2AK2, TGFB1, TUSC2, GUCY1A1, SLC25A6, TLR2
